Gene list: PL45
Species: Homo sapiens
Database: Enrichr library ARCHS4 Cell-lines
Set type: genes most highly and specifically expressed in a cell line or tissue across uniformly processed public RNA-seq samples
Resource: http://amp.pharm.mssm.edu/archs4

Genes (2394):
ZNF826P, NDUFS3, TMT1B, AWAT1, ADGRG5, MKRN6P, HNRNPCP2, CAMK2N2, CUZD1, RPL23AP2, ATP6V1G1P7, MT-ATP8, PLSCR1, ARHGEF35, PRRG1, GGTLC4P, PGAP2, GPR87, MUC20P1, ACP7, AIF1L, NIFK, BRINP1, SLC44A3, RANP1,
APEX2, ENPP7P11, YWHAQ, KDF1, DBI, SLC25A23, HLA-DMB, HSPB1P1, KCNS1, SGK3, ANAPC13, PSMC1P10, FBP1, APOBEC3B, CALB2, FMO4, THAP12P8, UPP2, KCTD11, IGKV1OR2-108, CHMP4B, ZNF502, CSNK2B, FAM86C2P, GPRC5D,
KRTAP1-3, TLCD1, XG, TRIM21, FBXW10B, TSPAN8, GRAMD2B, LYARP1, TOMM20L, UBE2I, CIMIP2B, CPSF4L, FAM131C, KRTAP1-5, TMEM171, IQCF1, COX6CP16, DLX3, GSAP, EN2, KLK9, ARHGDIB, GRIA1, BTG4, LSM2,
LYRM1, PRR9, TIMP2, IMPDH1P10, MRPL27, IDS, MSX2, TRGV5P, CRACDL, FZD2, SPOP, PRSS29P, C1DP2, HHLA1, MLX, ATP10A, ANKRD35, FOXD4L3, TUBG1, TMC5, NRM, RABIF, RTP3, KRT41P, LGALS4,
UBE2V1, TENT5D, INO80B-WBP1, ATP5MK, DNAH3, B3GNT3, PRSS22, MT1DP, FOXH1, VNN1, ZNF670, PPP6C, CHMP4C, WDR53, ALKBH1, FJX1, NUPR2, ORMDL2, ZBED2, LILRA3, IDNK, PSCA, LHX2, KRTAP2-3, ACSL5,
NLRC4, HLA-DMA, TCHHL1, EDN2, RPL9P7, RPL39P36, LTB, MSL3B, MRPL11, RPS28P7, NXT1, RAD23B, RAB2A, PBDC1, FTLP14, SMIM22, WDSUB1, PIGC, FAM151A, ZFAND6, DGKG, SETD9, PRR5L, TNFRSF6B, RPIA,
LYPD6, COPRS, FAM111B, NLRP9, RPL12P34, CD27, RRAS2, SIGMAR1, PRSS36, NPHS1, PRPF38AP1, TMPRSS7, GUCY1A1, PRTFDC1, DUTP1, YWHAQP7, SETP14, SNRPF, SBDS, AURKC, POLR2J4, RPS9P1, TSPAN1, TMEM51, LYG1,
TMPRSS5, MRPL46, MT-ND2, CYBB, RPS15AP25, WDR38, OR2A7, CKS1BP3, POU2AF3, MMP28, BANF1, GARIN1A, ZG16, ACSM1, TPPP3, NDUFA12, COX5BP1, PSG4, CLEC19A, NUTF2, ZNF416, CFAP184, TNFSF12-TNFSF13, TMSB4XP6, VDAC1P2,
EIF5A2, TFAP2C, MYH16, ARHGAP23, ATG3, RCAN2, SLIRP, ATE1OSP, SNRPCP16, NELFE, LTA, CCDC89, GNRHR2P1, PYM1, CCDC187, RPS24P8, WNT8B, ASS1P12, C11orf16, FAM86MP, VSTM1, CYP2S1, RIDA, MUC4, PFKFB1,
KCNE3, DND1P1, FAM222B, SPRR2E, SAGE4P, CCDC140, RPL12P16, PMS2P9, ITGA1, LAMP5, FGF20, RFESDP1, CD300C, PSG6, MALL, COX6CP10, PSMD8, CIART, SFR1, PRRG4, MEMO1P1, STAT4, IGSF9, FAM90A26, SAA2,
HS3ST5, FAM120AOS, METTL9, ACTBL2, SSX4, SAA1, GPN1, ZAR1L, TUBA1C, TBC1D3P7, TXN, RPS26P8, PRELID3BP5, ZC2HC1B, APOC2, OASL, PCNP, TAF10, CNKSR1, HMGB3P32, PPP1R14D, UBASH3B, UQCC2, IL1RN, HMSD,
ACTBP1, PTGS2, TM2D1, TMEM216, MT-ND3, PTPN20CP, ADAMTS16, SPNS2, QDPR, OR7E62P, DMRTC1B, TIMCC, MRPS14, ZSCAN5C, WNT11, GPR55, ABHD10, GPAT3, EPHA6, SNRPD2, ANKRD2, SNTN, SMIM24, KRTAP3-2, KRT32,
UQCRFS1, GIPC2, PPIAP29, GTF3A, PDP1, CDK15, AIM2, TRGV5, MRPS15, MGST1, KRTCAP2, REXO2, TRIM60P18, RPL4P5, SPATA45, ALPP, EIF4E2, TMPRSS11E, CCL7, MUCL3, MATN2, ELOC, KRT7, ENC1, ARAP2,
FRG2B, DOK7, MT-ND1, YBX1P1, NDUFB9P2, PCLAF, THAP10, HOXB5, MTCH2, CDK4, TMPRSS13, CCDC3, PLEKHG6, LSM12, GARIN5A, CPNE6, CEACAM6, AFAP1L2, MT-CO3, NUDT15, ELP4, PMEL, GPATCH11, PXDNL, ATRNL1,
TMBIM6, KRT3, MAIP1, SLC35G2, ZNF418, BAX, LRRC66, SLC34A1, PAK6, LCN2, FUT4, SNX25P1, TRIM34, PHLDA1, FAM187B2P, PDLIM1, RPP25, PUM3, OR7E26P, IFIH1, SMS, IFI6, KISS1, MKX, KRT40,
NIP7, OCIAD1, KRT31, AP1S1, KLF2, EIF4A1P7, METTL5, PARD6A, ANKRD40, PTPN22, NCF4, DUSP14, PLA2G4F, PKP1, PTPN20, MBOAT2, FAM81A, PPP1CC, BSNDP3, COA4, PLBD1, SLC44A2, LRRC59, MAP6D1, SPPL3,
NDUFB4, GRHL2, PTRHD1, LRRC46, TGFA, SMIM7, FAM86FP, ESAM, NXNL1, ASTE1, PPIA, GPRC5B, PTPN2, KLK8, BRD7, PNPO, NUDT1, OR7E4P, MRPL33, NGFR, ECEL1P1, RAB19, ADORA2B, ITPRID2, SLC2A3,
NMI, ZNF861P, KCNB2, SMPDL3B, CNTN5, SCGB3A2, SLC66A1LP, TPRKB, MYL2, PLP1, ADPRH, MAB21L4, ANKFN1, IGFL2, MTMR8, NDUFB5, SIGLEC6, CPNE9, KRT13, RAD51, MICF, ZNF706, CACNG6, SOX30, PMP22,
ST6GALNAC2, FKBP1A, GULP1, CDK5R2, KLK14, KLF14, HNRNPH1P2, LYPLAL1, NT5DC4, CBLC, TRBV6-9, CCDC110, OR13C5, PCNAP4, ME3, MYOF, ISL1, SULT1A2, TSPAN33, B2M, MTCYBP24, RPL18P13, FLVCR2, AADAC, JPH1,
MRPS24, TRMT112, PDGFD, VGLL1, LYG2, CCZ1B, TMEM52B, MUC3A, ATP5F1BP1, TXNDC12, LRRC37A9P, GRAPL, PRDM12, SAA2-SAA4, IL20RA, SNRPG, IL17RD, NRXN1, IQANK1, SLCO1B7, VPS26A, TDO2, ELOVL1, ANXA11, GBP3,
KRTAP4-4, DENND1C, AQP2, ZNF815P, ARHGAP23P1, HHAT, ERICH2, TM4SF18, CLCN4, NIPA2P4, RRH, DDIAS, PRDX2P2, RAB29, RPL12P4, ZSCAN16, PDK2, TUBB8P9, HLA-DRB4, FAM86EP, ZNF229, SERPINB2, RAP1A, BDKRB1, NT5C2,
SRRM5, TMEM258, RPE65, PTGER2, JCAD, LIPH, SPTLC1P1, ENSAP2, CYP1A1, F2RL1, RNF224, MYL12BP2, NBDY, THBD, FAS, CRABP2, MPO, TMEM54, LPCAT2, ARMC10, TAS2R2, TECTA, OOEP, GGCT, NUAK2,
REC114, COPS6, LRRK1, BNIP3P11, TMEM138, SELENOF, KRT20, DPM2, TUBBP5, TRAM1L1, TBC1D3, MRGPRX4, PMS2P2, CDC26, POLE4, RUMY4, RTKN2, KCNV1, ADGRF4, TMEM141, MED30, KRT71, MMP24OS, ISCA1P4, ZNRF2,
SNRPGP10, TAS2R60, PTRH2, HSPE1P2, CENPA, DPRXP3, POU2F3, H4C9, COX20, AP1M2, ARMC12, CIMAP3, FBP2, RPS23P1, EIF4BP1, MELK, KNOP1P4, GRAMD2A, ZNF610, DCDC2, PIK3AP1, KCNA4, OR7E10P, ZNF135, ELK3,
NUDT4B, MMP7, WBP1LP2, BARX2, SORBS1, ACTR3C, MAP1LC3A, CNNM1, HOXB7, OR7E102P, LYPD2, BMS1P13, CCN3, SMURF2, H3-5, HDX, CACYBP, TAF9P3, TMED2, GABRP, ALDH1A3, FUT8, SYPL1, PSMG2, MCCD1P2,
PRR5-ARHGAP8, TOMM20P4, CDH3, FARSBP1, KLRF1, BMS1P16, CRYZ, LRRC42, CMKLR2, RIN2, PSORS1C1, OR10A3, RASGRF1, SELL, BMAL2, BZW2, ABTB3, YIPF1, HSPE1, SLC26A9, GJB6, ISCA2, THEM5, FOXL1, PLEK2,
RPL7P42, SLC25A24, RBMS2, NTAN1, LAMC2, ADGRF1, RAP1BP1, RAC1P2, ARSH, RPL23, PTPRR, HMOX2, BNIP3P39, KRT8, NDUFAF2, RNF39, YARS2, TMEM230, VEPH1, ACSM4, RHEBL1, ZNF723, HINT2, SLC5A1, PPIAP28,
NOTUM, RHEB, PSMB3, CCNYL1, ELOVL7, FTH1P2, GPRIN2, HPGD, RAB7B, NUDT8, DENND2D, ZNF256, RPL23AP97, TMEM9B, POF1B, PSORS1C2, POLM, MRPS35, RPL36AP45, PAX3, EPS8L3, EPHX1, CYB5B, CHST4, ELOVL3,
SP5, CLTA, SAMD12, AK4P6, CCNB2, ZCRB1, ZSCAN5B, ALG3, CLDN9, SDR42E1, TSACC, CIAO2A, DNAJC19, SLC50A1, HDAC1P1, SLC9A2, LRRN4, TMEM106C, ARL6IP1, FGF14, TIMM8AP1, PCGF5, WDR17, RPS10-NUDT3, LPAR1,
SLC25A6P1, EIF3LP2, SRSF9, RPSAP28, COL13A1, AQP6, CA11, RGL3, TRBV9, SPDYE12, TMCO5A, KRTAP4-9, IGFL1, TTC9, FOSL1, PRR13, STMN2, TNNC1, TMSB4XP4, DNER, SH3RF2, RNF128, IL22RA1, GRID2IP, DBNDD2,
LPAR5, LAD1, C7orf57, KRT10-AS1, RPL23AP21, ZNF571, GABRA2, GAPDHP63, SPINT1, TPD52, CDC37L1, OR10Y1P, SLFN11, HSH2D, CFAP57, ATOH7, MKKS, COX6CP13, RAB7A, ZSCAN12P1, FXYD4, CNN3, TRIM69, TWF1, TSPAN2,
PRSS16, ANP32B, CLDN23, TXK, CAV2, CCR1, DYNLL1P3, BRI3, LCE5A, PRR13P4, HDGF, SURF2, LRRC4C, GZMB, TRIM31, KLHL5, BCL2L1, SP6, RIBC1, SDHAF2, OR7E29P, CD9, PTGES, TRIM29, SEC11A,
LRRC71, RLN1, CDIPTOSP, TIFA, EI24, ATP6V1E1P1, GALNT14, CD34, OTOP1, PABIR1, CIB3, RPL23AP42, TMOD3, FPR1, PNPLA4, PRKCG, CCNB3, PADI1, ANXA2P2, OR7E14P, PSMA3, KRT80, TRIM63, RPS27P29, MAGOHB,
FTH1P16, MRPL3, LYPD5, H3P16, PPIAP22, CST1, ST20-MTHFS, ZNF511-PRAP1, BOLA2B, AP1S2, EPCAM, COX16, FOXP3, PRKAG3, AIPL1, KRT18P41, PRR15, UBE2N, TMEM92, KCNS2, CENPU, HMGB1P3, KCNIP1, FERMT1, ABHD11,
NR1H3, ASNSD1, IFIT1, OIP5, GJC1, RPSAP15, RIPK3, BICDL2, SNX16, BTF3L4, RPS10P5, IFT46, GJB5, SLC67A1-AS, DNAAF10, KRT83, KRTAP4-11, ADIPOR1, VPS29, HSD11B2, SNRPC, NUDT4, PRSS42P, ZBTB45P1, KRT18P11,
ANO1, ADAMTS9, CYP2AC1P, KRCC1, NANOS2, STYXL1, SPATA8, HOXB2, CCL28, SAV1, CHMP2A, SBK3, KRT34, RAD23BP2, TMSB15B, SIT1, ARB2BP, KRT8P3, TECRP2, TOPORSLP, TBCAP1, CDC42EP2, FAM187A, FTH1P5, LEMD1,
DLX4, SNTB1, OAS1, HLA-J, MYBL1, SYCE2, RAB11A, MRPS31P2, NLRP3, IFIT2, TFG, KRT38, CETN4P, S100A5, UROS, ACTL6A, NIF3L1, SFN, FAM180A, NDUFB4P8, SLC28A3, CACNG3, RPS7P11, GALNT3, RPS24,
MLKL, TMEM35B, PIWIL4, TREML3P, CTAGE8, GBA3, MUC12, ERGIC2, FAAHP1, ISCU, IGHV3-74, SPRR3, CCL22, ZNF630, RARRES2, ALPK2, SULT2B1, SLC45A1, VTI1B, MYL12A, COX20P2, TMEM18, COX7A2, HMGN1P3, SH3TC2,
ZNF726, ACOT6, MIMS1, PGAM1P2, HMGN1P30, CNTNAP3P1, KRT16P6, GASK1B, KRTAP4-12, INAVA, SMAGP, EHF, CD74, ENPP4, RIPK2, KLK1, AQP12B, MYEOV, ELAVL4, RPL36AP26, ZNF559-ZNF177, TSPAN15, IL32, OR7E38P, ZNF69,
MRPL32, GPR19, LIPT2, KRTAP3-1, NIPAL1, FNDC8, IL4I1, NECAP1P1, STXBP6, FAM32BP, GSTM4, COTL1, TIPIN, CD79A, MTND6P22, ACYP1, KARS1, SLFN13, GSTO2, NCCRP1, TECR, UBA52, CTNNAL1, CCL26, SPATS2L,
IFNA20P, ANKRD24, PDCL2, SLAIN1, PRPF4, FMN1, TMEM125, OR7A5, ACP1, SLC25A51, LRRC37A12P, TRIM15, HRCT1, PRB1, TMEM265, DYNLRB1, OR10H1, MARVELD3, NUDT16L2P, ATP6V0A4, G6PC3, CD83, FAM25A, CD22, B3GALT4,
PRSS33, ARPC1A, INSIG2, STAMBPL1, CLCN1, UBQLNL, B3GNTL1P1, SH3BGRL3, RPS26P21, CAPN8, NMU, SUSD4, TSTD1, LAIR2, EBAG9, HLA-DRB1, ECE2, RNF43, CNGA1, ALOX12B, MS4A15, APOBEC3H, GTF2A2, CXXC1P1, GABRA1,
MAGOH, ZNF860, GPAA1P1, NDUFA8, ENPP5, GPR39, LIPM, NKD1, FAM86JP, MRPL45, RPS2P7, KRT75, AADACP1, UBE2D4, PHEX, RASGRP3, LRRN1, NT5C3B, EIF2B2, PDX1, UQCRB, SLC2A9, RSL24D1P6, LYZL4, LRRC3B,
KLK6, MRPS17, TMEM31, DAPP1, ANO2, AKTIP, CMTM7, ADGRF5P1, TAFA3, FGFBP2, KRTAP5-2, PDZD11, TMEM238, EIF4A2P5, SLC15A3, KRTAP4-7, PCBD1, RBM11, SPMIP10, SECTM1, MED6, MROH6, OR1J1, DYNLL1P7, MYZAP,
RASSF10, NMT1, IFI35, RGS9BP, ATIC, BMS1P11, FAM171B, LBP, TINAGL1, FUT2, TSEN15, KRT5, TMEM179B, UTP4, GUCY2C, KCNE4, KLRC2, RPL4P3, LRP2, TCTA, TH, CATSPER1, MAOA, POLR2J, MB21D2,
GNPNAT1, EVA1C, INPP1, EVPLL, TPSG1, ARL14EPL, SHISA4, SLC6A7, FGD3, SDCBP, TSG101, PSMB9, ST14, PIH1D2, GAPDHP14, ARPC3, PDZK1IP1, MRPL58, HOXA3, TSPAN12, RPL23AP1, PRRT4, LHFPL7, LGALS9B, AHSA1,
DHRS12, TFPI2, MRPL37, SSU72, SVIP, KRT6B, MTND5P10, NAXE, UBA52P6, MIA, APOBEC1, PRIMPOL, FRMD5, PFN1P10, TMEM14B, LIPA, PDGFB, NR2F2, ADAMTS17, KRT82, DEFB103B, TESC, RHOV, KRR1, NT5C1B,
CD177, BMP4, ASF1B, CBX1, GUCY1B1, RPL32P33, BIN2, IFITM10, LINC01556, LPAR2, MRPL14, GOLGA7B, RYR2, FAM86B2, UPK3B, KRT15, SLC35A5, GJB4, CDC42EP3, MT-CO2, HMGB1P19, ARHGAP42, ZNF253, TNFRSF21, IL36RN,
RASL11B, SLC52A3, EFNA4, SFTA2, FHL2, BTC, CLTRN, GEMIN6, S100A3, SDSL, PRB3, ATP5MG, ALKBH3, SLC6A1, MTND6P4, HLA-DPA1, GFRA3, SPATA32, COX14, IGSF22, CDCA7L, LGALS9, CRLF2, DEFB1, ILDR1,
ATP5MC2P1, BATF, TRBV30, CLCN3P1, KRTAP4-1, ANXA3, USP50, SEL1L2, FTH1P11, PSG9, CA2, ZNF415, ORC5, RRS1, DSCAML1, TMOD4, CAPNS2, MYL12BP1, TYW1B, ELAC1, FAM3C, CTSLP6, HLA-DRA, FAM167B, ELL3,
LY6G6C, RPL36AL, UBE2E2, GSTM5, AGR2, TEX30, CEACAMP9, LASP1, EVA1A, PPIL3, PEA15, DPPA3P1, STN1, MTND6P24, ST13P20, RPL21P6, KIAA1755, OCIAD2, NUP35, ACTBP7, PARL, PTK6, DNAL1, ABCC6P1, VWA2,
TMEM218, STYK1, WNT10A, IFI16, TMC4, TRABD2B, FABP5P7, IGFL1P1, CDK2AP1, KLHDC9, CYP17A1, FAM25EP, MAGEB17, CHRNA5, POC1B, ADI1, HIGD1AP8, RPS7P1, MIR1199, MAFIP, MAPK13, AKNAD1, PARVA, SPA17, SIRAL1,
SNRPCP3, ANP32BP3, DCLK1, SCG5, DYNLT2B, RORA, CDC50B, CLIC5, ANKRD1, POLD2P1, KLK10, TRBV12-4, RBM8B, LLPH, CGAS, IL37, PROM1, STK17B, KLK7, HOXB6, GAST, FTL, TEC, MMD2, CLDN3,
CDS1, RAB41, CLEC12A, UBD, KRT39, DUSP23, SELENOT, C13orf42, FAM86C1P, RAB8A, KRTAP2-4, SAAL1, CYP2C18, AQP5, XCR1, DCBLD2, THNSL2, VTA1P2, HCFC1R1, RPL7P5, CALM2, CBLN3, SOCS2, EPDR1, MRPL17,
ATP23, TERF2, APCDD1L, TFF2, TRGV7, COLEC10, SPDYE17, CHST13, CBX3P9, GAD1, ANKK1, ATP6V1G2-DDX39B, SOX7, UBE2L6, FOXQ1, CHRM1, SELP, HMGN3, CRIP1, TINAG, TUBB4BP7, GEMIN8P4, RMI1, GJB3, CFAP43,
SIRPG, PKP2, APOBEC3G, OR2A9P, DHRS7, MRPL36, GSTM5P1, UBE2T, C10orf143, NPTN, IVL, GPRC5A, CEP20, FOXD1, TPTE2, SUMO1, KLHL2P1, KRTAP1-1, RIT2, VN1R81P, FEZ2, CDKL2, TWSG1, MICOS10-NBL1, GNGT2,
NTF4, AREG, PIGW, CDC20P1, ZC2HC1C, NDUFA3P4, FAM24A, SSU72L2, RPA3, OR7E7P, GINS2, ABCA11P, CISD3, B3GALNT1, MMP20, TMEM123, RPS11P6, CNFN, METTL1, CYSRT1, RPS15P5, FBXO47, COA7, ZNF823, ATP5MF,
TMIE, ATP5PBP7, TMEM71, HIGD1B, MESTP3, SMKR1, CDKN2A, FAM24B, TPRG1, SVOPL, SLC44A3-AS1, SPRYD4, MEST, BMS1P9, SLC71A2, SLPI, HNF1B, ADRA1D, TM7SF3, RASSF3, HTATIP2, DNAH2, RPL27, MTHFD1, CEP76,
BEST3, TMSB10, ARRDC5, RLBP1, SLC35D2, DCPS, KRTAP3-3, LDAF1, TGM2, CX3CR1, GPR176, CATSPER3, EGLN1, VLDLR, SLC35G1, IL23A, HSD3B7, ATP5MC1P4, RPL13AP20, NPY4R, COA3, PMS2P10, CMTM8, ETV4, SYNGR2,
HPCA, SMIM15, CRB3, FIBP, KRT18, ERH, PSMA2P3, DNAJC19P9, SRD5A3, S100A11, RHBDL2, M6PR, MTATP6P1, UPF3AP1, MRGPRX2, ADAMTS12, SPNS3, MIR1915HG, CAPZA2, FAM50B, CTSV, RFPL4A, TOP1P1, RPL34P33, TXNRD3,
CST2, MRPS21, MYL7, WFDC10B, ZFP3, ADGRE1, NYX, RPSAP25, MSLN, HOXA10, DNAAF19, SETD3, MSANTD3, ARHGEF39, PRR15L, IAH1, UBE2C, NMNAT3, KRTAP4-8, CHIC1, TMEM139, MT3, PLAU, RAB9A, TMEM176B,
BNIP3P4, PFDN2, SNCG, PSMB8, PKHD1, EIF4EBP3, CPNE2, PIWIL1, HHLA2, RNF141, RBBP8NL, HLA-DOB, NDUFB3, TGFB2, KRT19, OR1J4, SNAPIN, EIF2AK1, RGS6, TRIM60P14, AKAP14, HTR3A, ABHD12B, SERPINB5, VTCN1,
ARHGAP40, MRPL42P2, IFNL3P1, PARP2, OR7E83P, SERPINA1, IHH, WFDC12, ARL2-SNX15, UBE2A, FAM3D, EFCAB8, CFAP20, BTBD10, SNRNP25, IGFL3, ITGBL1, EPHA1, TRL-AAG2-3, KLK5, CLIP4, CTAGE4, IFT25, SLBP, LGALS9C,
SYNGR4, ILF2, TMEM86A, DEFB109B, SNRPCP19, ARL2BPP2, MTND1P23, CEP295NL, WNT5B, ZNF702P, GPR150, SERTAD4, CT45A7, MALSU1, LRRC74A, HMGA1P3, RGS7, OVOL2, GLRX5, TMEM200B, PPP1R36, TCN2, KCNMB4, ABLIM1, RNLS,
GPX1P1, GATA4, DMRTA1, S100A9, NSG2, ERRFI1, GOLM1, TLR12P, OVOL1, BIK, SPG21, TRIM10, LYPD6B, KRT23, SLC9C1, YWHABP1, OPN4, SPCS2, CHN1, PLS1, EBI3, RFPL3S, OST4, ARHGAP8, CD8A,
FCMR, EPN3, PLAAT4, HSF2BP, FABP6, FTCDNL1, NOX1, CCDC43, SIGLEC12, TEX21P, CREG2, FGF18, CTSLP4, OAS2, FSIP1, HTR7, UTS2, FGF19, RPL3L, SLC17A4, NT5CP2, IL24, CKLF, ERLN, PDCL3,
LAMTOR1, TMEM14A, VDAC1P10, MEI4, DPY30, EMC7, RPS26P31, RPL35P6, DRC10, DDX43, FAM209B, SALL4P6, BCL2L15, XKRX, BACE2, SLC17A5, ZIK1, CALB1, HEPHL1, IL1R2, RPL12P14, ELF5, MYOM2, KRT33B, CPA5,
SLCO1B3, CYP7B1, PRSS3, ADGRF5, TMPRSS4, DUSP5, EPB41L4B, RBM47, SSX5, TTC22, TMSB4XP8, OR7E158P, DCTPP1, GLULP6, CFL1P3, SUSD2, PTH1R, RGS10, OOSP1P2, EPHX3, SKA2, OR7E22P, EIF4EP2, ZBTB2, CCL24,
TRIM16, NAT2, NHLH1, MLPH, GATM, SH3GLB1, TPT1P5, NCAPGP2, RESP18, GCA, ABHD17C, GOLT1A, UFC1, TOMM22, CETN2, PSMF1, CHCHD3P1, OR1L6, PLP2, TRAPPC2L, KCNK9, TPT1P14, NCOR1P1, CEACAMP10, MRPL15,
NOD2, MAP3K14, LCN10, MANSC4, WFDC2, AAMDC, MRPS33, MT1P1, PATL1, KLK4, TMEM17, CENPUP1, ACSF2, PRRG2, RTP4, ANKRD22, WASH4P, PSG3, RLN2, SOCS5P3, PACRGL, KCNA10, CLDN7, HAUS8, TRBV13,
GMPSP1, NEDD8-MDP1, SERINC4, TOMM6, RPL36AP39, SBDSP1, CST4, GET3, TNF, ETS1, PPY, ARHGEF34P, PCNPP3, GJB2, NMRAL1, NALCN, HVCN1, ICA1, TMSB4XP1, MRPS21P9, PFN4, NPIPB11, RALB, SMTNL1, CIMAP2,
PLAT, TMPRSS3, PON3, GDPD3, SLN, CLDN2, NEURL3, RPS26P6, ZNF695, ZBED1P1, PHB1, SLC6A20, TOB1, PLEKHS1, KRT78, CD163L1, NPC2, RAB5C, NUCLEOLINP2, MID1, RAC1, HLA-B, TMEM223, MCIDAS, LIPT1,
TOB2P1, PYY, CXCL5, PSG5, ZNF311, MRPL35P3, RPL29P33, MRPL24, NHLRC1, CARD11, CLEC7A, PNO1, NLRP11, KLK12, RPS23P7, GCOM1, ZNF177, TNFSF12, IGKV1OR-2, POLR2I, MIEN1, LYAR, CAPN6, CTSE, ADAM28,
SF3B4, OR7E91P, DRD1, TRBV14, POLR1G, PRXL2C, LRATD2, CAVIN3, SOWAHB, LY75, TRBV29OR9-2, PXN, PPIAL4C, EMC2, DNAJC25-GNG10, KNSTRN, LCT, FCF1P2, CD274, TRMO, RAB25, KCNIP4, CHMP3, AVPR1B, SPAG1,
PRDM8, NEBL, LIMS4, CALR4P, PRKCH, BTLA, HCG4, DAZAP2P1, FXN, HCG4B, EEF1A1P27, DMKN, HLA-K, RPL30, OR5BA1P, TMBIM7P, SQOR, AGMO, WFDC6, SLC17A6, RUNX2, HOXB9, LGALS3, WASHC3, ACOT4,
IFNE, RPE, FAAH2, ACTRT3, MAP2K4P1, GAPDHP51, TRBV12-5, ILF2P2, NRG1, PLEKHB1, PHGR1, CA10, TXNDC9, FAM90A1, TMEM126A, HOXA2, ALDH3B2, EMB, TMUB2, NUDT4P2, P2RY2, NTSR2, GLOD5, PTPMT1, SATL1,
IGFBP6, DGAT2, ZSCAN4, SKAP1, SLC31A2, LGR6, FAIM, MIF4GD, TBC1D30, IRF5, BDKRB2, FUT3, SLCO1B1, RDM1, RWDD4, KCTD14, DEFB103A, KRT81, SLC32A1, HENMT1, LOXL4, TNNI1, ERVMER34-1, PPP1R11, APEX1,
PSG8, DTX4, ZDHHC16, THAP12P6, H2BW2, CCDC59, ANXA1, IRAG1, COX4I1P1, CBLN1, SF3B6, CFAP45, CSF2, TRIM64B, VWA3B, XK, RGS13, BOLA3, CKS2, USP17L14P, SLC25A43, NOP58, LRRC37A14P, CST5, XKR6,
MAX, POP4, CCRL2, CLCF1, PCGF2, PMM2, UPK3A, APOBEC3F, LYZL6, NCEH1, SMIM12, CTAGE15, CEP55, IQCF2, CNIH4, ARL4C, F8A3, KBTBD12, AK5, GALNT5, PTHLH, LYRM4, MIX23, THUMPD2, GFY,
SLFN12, KRTAP4-16, SLC39A2, DSCC1, BCO1, OR7C1, GOLGA2P8, TLR5, RPL29P23, CYP2T3P, HINT1P2, ANXA2, MISP, PRCD, PPBP, CISD2, UPK2, CKS1B, MGST3, KRTAP2-1, HESX1, GSTT2, POLR2K, SLAMF9, MEA1,
CST7, ODAD2, SLC12A8, FBXO36P1, NAA50, CCR9, P2RX6P, ANAPC16, GPNMB, TMEM40, SLC5A9, HMGA2, CTSO, PANK1, SERPINB8, GARIN1B, ZDHHC13, ANP32A, CCR3, NCK1, CCL2, OR8T1P, BANK1, MYL12B, FCRLB,
TXNDC2, ZNF488, KRT8P50, KCNE2, EPHX4, SLC1A1, CHRAC1, OVCA2, GRPR, ABLIM2, MRPL35P2, PIN4P1, TEX36, BECN1, NDUFV2P1, BDNF, IFNWP19, HYLS1, B3GNT7, MTND4P9, ING2, FOXM1, SOD1P1, DNAJB1, WFDC3,
GZMH, ZDHHC20P1, MPZL2, PCBP2, RPSAP23, MBD3L1, MRPL48P1, ATMIN, UBL5, MYRFL, ZNF705A, ERG28, RAMP1, KRT14, HOXB8, SNUPN, HERC6, ITGB6, CLDN4, MUC6, CENPN, EIF3F, SH3KBP1, OR7E39P, CMSS1,
LY6G5C, MYBPH, SYT7, TMEM128, KCND2, C1DP1, MRE11P1, HSBP1L1, APLF, ID2, VAMP8, THEM7P, SH3BGRL2, TNS4, MMP24, LYN, DHDH, RAMACL, NANOS3, DCTD, ESYT3, CCDC87, ZDHHC6, TRIM6, DTX2P1,
DDX47, RPS20, S100A2, TENT5B, REEP3, RPL36AP6, PCGF1, GNAI2P1, PNLDC1, EEF2KMT, MUC20, COX4I1P2, FRMD3, PHACTR3, PALM3, LY75-CD302, ASB9, PAICSP1, ZNF671, POLR2G, RAB3IP, KLK11, BCHE, ZNF114, TWF1P1,
PRPS2, FAM86HP, TRIM6-TRIM34, KRT37, MRPS15P1, E2F8, ANXA9, TMED10P2, TRBV5-8, LRRC61, SST, VSTM5, PRKAG2, BTF3L4P2, OR2C1, PMS2P6, ARHGEF5, IL18, MAP3K13, CFAP47, GRHL3, RPL23AP80, SNRPD3, DUS4L, CC2D2A,
RPS26P3, PANX1, RAB20, VAPA, RPL23AP67, WDR72, RPL12P25, MESP1, OLR1, CDC42EP5, GNA15, SURF1, HS3ST1, ST20, AXIN2, DNTTIP1, CMPK2, ABCC6P2, PRB2, ZNF404, SH3YL1, MRPL9, RNPS1P1, USP6NL, C2CD4D,
FDX2, EMC4, MYCN, CMA1, ZCCHC4, TMEM38A, CABP4, EEF1E1P1, SERPINB1, RMI2, TLDC2, PPP1R1C, SUMO2P1, RXYLT1, AATF, RAET1L, STX19, PMS2P5, SPMIP11, PROM2, MTERF3, BSPRY, POLE2, MAMDC2, S100A16,
ACVR1C, NAGS, S100A10, TMEM270, PRELID3BP6, CDKN3, IRF6, MAGEB6B, SLC15A2, MAP10, A4GALT, SCEL, KRT16, OR5S1P, CAPNS1, MACC1, RPL7AP64, TRPV6, UBE2R2, CA7, GRM5, MTAP, IL38, ROCK1P1, MAL2,
RAB28, CAPN13, RPS7, DLG1, UCP3, H2AZP5, RNASE1, TRPV4, BRAFP1, RHOG, RGPD2, DSTN, LACTB2, SARNP, LY6D, NDUFA3, SPESP1, DUSP10, PSME3, KRTAP2-2, ANXA2R, SERPINB7, DDX11L2, PCNPP1, DUXAP2,
MUSK, GALC, TMA16, AKAP3, PCP4, LRRC37A6P, MAP6, ABLIM3, RASL11A, CCN4, MST1R, CDH1, MRPL15P1, IFNWP2, RPS21P4, PDE6D, GABARAPL1, ECEL1P2, MARCHF4, SPINT2, PLPP2, RNF223, ALOX15, SIGLEC16, CST6,
DHX58, RPL23AP74, EDAR, FGFBP1, MYH15, SIRPB2, HMGB3P13, GLIS3, SLC35B1, PRSS8, PPIL1, KRTCAP3, UNG, ATF1, MILR1, TCN1, ROR1, PODNL1, DCAF13P1, KRTDAP, BNIP3P22, H2AZP4, TIGAR, MDFI, ARL9,
SRPX2, CDA, C1orf116, PGBD4P3, CYP51A1P1, TMPOP1, SP2, RHNO1, CPA4, HTR3C, LIPJ, NFU1, ROM1, TPTE2P1, RPS15AP36, STAB2, RAB17, KHDC1L, CDC37P1, SACK1E, MOCS2, GRB14, STAP2, HMGB2P1, ALG1L3P,
ALOXE3, TMEM185B, RPL29P30, TRBV7-3, GNAT2, GLRX3, CAPN14, KSR2, RPL23AP25, EMP1, LCK, PSMB7, BIRC3, GAS2L2, TNFSF15, TOR3A, CDCA3, PSMA1, PGBD3, CDC14B, CTHRC1, B4GALT5, SUMO2, PSMC5, PSG1,
PLB1, TACSTD2, LYSET, CHMP1B2P, BUD31, ARPC2, CXCR1, GDI2P2, LAMP3, POPDC2, SMCO2, UXT, SSX4B, A2ML1, BCCIP, MRPL51, MUC1, MUC16, KHSRPP1, VN1R85P, RUMY2, RABEPK, MKRN2OS, UBE2E3, MPL,
HDAC9, LAMTOR2, RNF148, HSD17B12, PDE6G, DYNLL1, TIMM10, ARL14, ZNF165, CNEP1R1, HMGN1P17, SDHAF4, ENKUR, ALPG, EDN1, NOP10, ESRP1, FAM27B, TEKT5
